CCDC167 (Homo sapiens): relations recorded in curated interaction databases

CCDC167 interacts with APPBP2 (IntAct/BioGRID) [PMID 32296183]; AQP2 (BioGRID) [PMID 28931009]; AQP6 (IntAct/BioGRID) [PMID 32296183]; AQP9 (IntAct/BioGRID) [PMID 32296183]; ARL13B (IntAct/BioGRID) [PMID 32296183]; CANX (BioGRID) [PMID 35271311]; CCDC47 (BioGRID) [PMID 35271311]; CD79A (IntAct/BioGRID) [PMID 32296183]; CFTR (IntAct) [PMID 35156780]; CLDN5 (IntAct/BioGRID) [PMID 32296183]; CX3CR1 (IntAct/BioGRID) [PMID 32296183]; EBP (IntAct/BioGRID) [PMID 32296183]; ELMO2 (BioGRID) [PMID 33961781]; ELOVL4 (IntAct/BioGRID) [PMID 32296183]; ERGIC3 (IntAct/BioGRID) [PMID 32296183]; FAM174A (IntAct/BioGRID) [PMID 32296183]; FAM210B (IntAct/BioGRID) [PMID 32296183]; FFAR2 (IntAct/BioGRID) [PMID 32296183]; GJA8 (IntAct/BioGRID) [PMID 32296183]; GLP1R (BioGRID) [PMID 26272612]; GOLT1A (IntAct/BioGRID) [PMID 32296183]; GPR152 (IntAct/BioGRID) [PMID 32296183]; GPR42 (IntAct/BioGRID) [PMID 32296183]; HSD17B13 (IntAct/BioGRID) [PMID 32296183]; LMBR1L (BioGRID) [PMID 31073040].
CCDC167 interacts with MCU (BioGRID) [PMID 33961781]; MEP1B (IntAct) [PMID 27180358]; MLST8 (BioGRID) [PMID 33961781]; MS4A3 (IntAct/BioGRID) [PMID 32296183]; MS4A6E (BioGRID) [PMID 33961781]; MTNR1A (IntAct/BioGRID) [PMID 26514267]; MTOR (BioGRID) [PMID 33961781]; MUC1 (IntAct/BioGRID) [PMID 32296183]; NIPA1 (IntAct/BioGRID) [PMID 32296183]; OPRM1 (IntAct/BioGRID) [PMID 32296183]; PROM1 (IntAct) [PMID 23084749]; RETREG3 (IntAct/BioGRID) [PMID 32296183]; SERINC2 (BioGRID) [PMID 32296183]; SLC10A6 (IntAct/BioGRID) [PMID 32296183]; SLC18A3 (IntAct/BioGRID) [PMID 32296183]; SLC35C2 (IntAct/BioGRID) [PMID 32296183]; SLC7A14 (IntAct/BioGRID) [PMID 32296183]; SYT2 (IntAct/BioGRID) [PMID 32296183]; TACR1 (IntAct/BioGRID) [PMID 32296183]; TLCD4 (IntAct/BioGRID) [PMID 32296183]; TM4SF19 (IntAct/BioGRID) [PMID 32296183]; TMEM179B (IntAct/BioGRID) [PMID 32296183]; TMEM237 (IntAct/BioGRID) [PMID 32296183]; TMEM258 (BioGRID) [PMID 26472760]; TMEM51 (IntAct/BioGRID) [PMID 32296183].
CCDC167 interacts with TMEM80 (IntAct/BioGRID) [PMID 32296183]; TMEM86B (IntAct/BioGRID) [PMID 32296183]; TMX2 (IntAct/BioGRID) [PMID 32296183]; TTYH1 (BioGRID) [PMID 33961781]; UPK1A (IntAct/BioGRID) [PMID 28514442]; VKORC1 (BioGRID) [PMID 21103663].